# GO0006898 receptor mediated endocytosis

Organism: Mus musculus
Source: miEAA, miRWalk GO mature

microRNAs (19):
mmu-miR-106b-5p mmu-miR-124-3p mmu-miR-127-3p mmu-miR-136-5p mmu-miR-149-5p mmu-miR-155-5p mmu-miR-17-5p mmu-miR-19b-3p mmu-miR-20a-5p mmu-miR-26a-5p mmu-miR-297a-5p mmu-miR-301b-3p mmu-miR-324-3p mmu-miR-340-5p mmu-miR-34b-5p mmu-miR-362-5p mmu-miR-425-5p mmu-miR-9-5p mmu-miR-93-5p
